Organism: Homo sapiens
Source: Enrichr library DisGeNET
Set type: genes associated with a disease
Resource: https://www.disgenet.org

Genes (16):
- CCL2 (C-C motif chemokine ligand 2)
- CCL5 (C-C motif chemokine ligand 5)
- CLEC2D (C-type lectin domain family 2 member D)
- FOXP3 (forkhead box P3)
- IFNG (interferon gamma)
- IL10 (interleukin 10)
- IL17A (interleukin 17A)
- IL1B (interleukin 1 beta)
- IL6 (interleukin 6)
- KLRB1 (killer cell lectin like receptor B1)
- MYD88 (MYD88 innate immune signal transduction adaptor)
- REM1 (RRAD and GEM like GTPase 1)
- TLR2 (toll like receptor 2)
- TLR3 (toll like receptor 3)
- TNF (tumor necrosis factor)
- TRIM21 (tripartite motif containing 21)

Gene set: Viral respiratory infection
